Organism: Homo sapiens
Source: Probes & Drugs

Targets (11):
- AKT1 (AKT serine/threonine kinase 1): biochemical pActivity 7.7
- CDC42BPA (CDC42 binding protein kinase alpha): inhibitor; biochemical pActivity 6.13
- CDC42BPB (CDC42 binding protein kinase beta): inhibitor; biochemical pActivity 6.95
- CDC42BPG (CDC42 binding protein kinase gamma): inhibitor; biochemical pActivity 7.19
- PKN1 (protein kinase N1): inhibitor; biochemical pActivity 5.76
- PRKACA (protein kinase cAMP-activated catalytic subunit alpha): inhibitor; biochemical pActivity 7.07
- PRKACB (protein kinase cAMP-activated catalytic subunit beta): inhibitor; biochemical pActivity 6.86
- PRKG1 (protein kinase cGMP-dependent 1): inhibitor; biochemical pActivity 6.33
- PRKX (protein kinase cAMP-dependent X-linked catalytic subunit): inhibitor; biochemical pActivity 5.86
- ROCK1 (Rho associated coiled-coil containing protein kinase 1): inhibitor; biochemical pActivity 7.48
- ROCK2 (Rho associated coiled-coil containing protein kinase 2): inhibitor; biochemical pActivity 7.5

Compound: GSK1287544A
